Phenotype: pulmonary valve atresia
Species: Mus musculus
Database: Mouse Genome Informatics, Mammalian Phenotype annotations of single-gene genotypes
Description: congenital closure of the pulmonary valve
Identifier: MP:0006130
Synonyms: pulmonic valve atresia; right arterial valve atresia; right semi-lunar valve atresia; right semilunar valve atresia
Parent terms: is a abnormal pulmonary valve morphology

Genes whose perturbation gives this phenotype (12):
- b2b1117Clo: b2b1117Clo/b2b1117Clo
- b2b1580Clo: b2b1580Clo/b2b1580Clo
- b2b1929Clo: b2b1929Clo/b2b1929Clo
- b2b1941Clo: b2b1941Clo/b2b1941Clo
- Cc2d2a (coiled-coil and C2 domain containing 2A): Cc2d2a<b2b1035Clo>/Cc2d2a<b2b1035Clo>
- Cplane1 (ciliogenesis and planar polarity effector 1): Cplane1<b2b012Clo>/Cplane1<b2b012Clo> PMID:25877302
- Cxcl16 (C-X-C motif chemokine ligand 16): b2b498Clo/b2b498Clo
- Dock1 (dedicator of cytokinesis 1): Dock1<b2b3190Clo>/Dock1<b2b3190Clo>
- Fuz (fuzzy planar cell polarity protein): Fuz<b2b1273Clo>/Fuz<b2b1273Clo>
- Kif15 (kinesin family member 15): b2b1117.1Clo/b2b1117.1Clo
- Tfap2a (transcription factor AP-2, alpha): Tfap2a<tm1Hsv>/Tfap2a<tm1Hsv> PMID:11744375; Tfap2a<tm1.1Hsv>/Tfap2a<tm1.1Hsv> PMID:11744375
- Wdpcp (WD repeat containing planar cell polarity effector): Wdpcp<cys40>/Wdpcp<cys40> PMID:24302887
